Organism: Homo sapiens
Source: Harmonizome dataset DisGeNET Gene-Disease Associations
Set type: disease
Association: gene-disease associations curated from genetic association studies
Measurement: genetic association by data aggregation from genome-wide association and other genetic association studies

Genes (132):
- ABCB1 (ATP binding cassette subfamily B member 1)
- ABCC8 (ATP binding cassette subfamily C member 8)
- AKR1A1 (aldo-keto reductase family 1 member A1)
- APC (APC regulator of Wnt signaling pathway)
- ARMC9 (armadillo repeat containing 9)
- ASAH1 (N-acylsphingosine amidohydrolase 1)
- ATRX (ATRX chromatin remodeler)
- AZIN2 (antizyme inhibitor 2)
- BEX1 (brain expressed X-linked 1)
- CALCR (calcitonin receptor)
- CALR (calreticulin)
- CAPS (calcyphosine)
- CASP8 (caspase 8)
- CBY1 (chibby 1, beta catenin antagonist)
- CCND1 (cyclin D1)
- CD151 (CD151 molecule (Raph blood group))
- CD274 (CD274 molecule)
- CD44 (CD44 molecule (IN blood group))
- CDK6 (cyclin dependent kinase 6)
- CDKN2A (cyclin dependent kinase inhibitor 2A)
- CDKN2B (cyclin dependent kinase inhibitor 2B)
- CFAP276 (cilia and flagella associated protein 276)
- CHI3L1 (chitinase 3 like 1)
- CLDN5 (claudin 5)
- CXCL8 (C-X-C motif chemokine ligand 8)
- DAPK1 (death associated protein kinase 1)
- DCX (doublecortin)
- DRD1 (dopamine receptor D1)
- DRD2 (dopamine receptor D2)
- EGFR (epidermal growth factor receptor)
- EPB41L3 (erythrocyte membrane protein band 4.1 like 3)
- EPHB2 (EPH receptor B2)
- EPO (erythropoietin)
- ERCC1 (ERCC excision repair 1, endonuclease non-catalytic subunit)
- ESX1 (ESX homeobox 1)
- ETFA (electron transfer flavoprotein subunit alpha)
- EZH2 (enhancer of zeste 2 polycomb repressive complex 2 subunit)
- EZHIP (EZH inhibitory protein)
- FCGR1A (Fc gamma receptor Ia)
- FGFR1 (fibroblast growth factor receptor 1)
- FGFR3 (fibroblast growth factor receptor 3)
- FOXJ1 (forkhead box J1)
- GADL1 (GAD like acidic amino acid decarboxylase 1)
- GFAP (glial fibrillary acidic protein)
- GH1 (growth hormone 1)
- GLS2 (glutaminase 2)
- GNAO1 (G protein subunit alpha o1)
- HES4 (hes family bHLH transcription factor 4)
- HOXA9 (homeobox A9)
- HOXB13 (homeobox B13)
- HTR1B (5-hydroxytryptamine receptor 1B)
- IDH1 (isocitrate dehydrogenase (NADP(+)) 1)
- IL6 (interleukin 6)
- IPO7 (importin 7)
- JAG1 (jagged canonical Notch ligand 1)
- JAG2 (jagged canonical Notch ligand 2)
- KDR (kinase insert domain receptor)
- KIT (KIT proto-oncogene, receptor tyrosine kinase)
- KRT75 (keratin 75)
- L1CAM (L1 cell adhesion molecule)
- LAMA2 (laminin subunit alpha 2)
- LOC102724428 (salt inducible kinase 1B (putative))
- MAMLD1 (mastermind like domain containing 1)
- MAP2 (microtubule associated protein 2)
- MDM2 (MDM2 proto-oncogene)
- MET (MET proto-oncogene, receptor tyrosine kinase)
- MGMT (O-6-methylguanine-DNA methyltransferase)
- MIB1 (MIB E3 ubiquitin protein ligase 1)
- MKI67 (marker of proliferation Ki-67)
- MME (membrane metalloendopeptidase)
- MUC1 (mucin 1, cell surface associated)
- MXD4 (MAX dimerization protein 4)
- MYCN (MYCN proto-oncogene, bHLH transcription factor)
- NES (nestin)
- NF2 (NF2, moesin-ezrin-radixin like (MERLIN) tumor suppressor)
- NFIC (nuclear factor I C)
- NHERF1 (NHERF family PDZ scaffold protein 1)
- NOTCH1 (notch receptor 1)
- NUCLEOLIN (nucleolin multifunctional protein)
- OTX2 (orthodenticle homeobox 2)
- PAX5 (paired box 5)
- PDGFRA (platelet derived growth factor receptor alpha)
- PDGFRB (platelet derived growth factor receptor beta)
- PIK3CA (phosphatidylinositol-4,5-bisphosphate 3-kinase catalytic subunit alpha)
- PIK3CB (phosphatidylinositol-4,5-bisphosphate 3-kinase catalytic subunit beta)
- PIK3CD (phosphatidylinositol-4,5-bisphosphate 3-kinase catalytic subunit delta)
- PIK3CG (phosphatidylinositol-4,5-bisphosphate 3-kinase catalytic subunit gamma)
- PLG (plasminogen)
- PROM1 (prominin 1)
- PSCA (prostate stem cell antigen)
- PTEN (phosphatase and tensin homolog)
- RAC2 (Rac family small GTPase 2)
- RASSF1 (Ras association domain family member 1)
- RBL2 (RB transcriptional corepressor like 2)
- RELA (RELA proto-oncogene, NF-kB subunit)
- RRM1 (ribonucleotide reductase catalytic subunit M1)
- S100A1 (S100 calcium binding protein A1)
- S100A2 (S100 calcium binding protein A2)
- S100A4 (S100 calcium binding protein A4)
- S100A6 (S100 calcium binding protein A6)
- S100B (S100 calcium binding protein B)
- SHC3 (SHC adaptor protein 3)
- SHH (sonic hedgehog signaling molecule)
- SIK1 (salt inducible kinase 1)
- SLC6A8 (solute carrier family 6 member 8)
- SMARCB1 (SWI/SNF related BAF chromatin remodeling complex subunit B1)
- SMN1 (survival of motor neuron 1, telomeric)
- SMN2 (survival of motor neuron 2, centromeric)
- SNCA (synuclein alpha)
- SOX10 (SRY-box transcription factor 10)
- SOX11 (SRY-box transcription factor 11)
- SOX4 (SRY-box transcription factor 4)
- SOX9 (SRY-box transcription factor 9)
- SPINK1 (serine peptidase inhibitor Kazal type 1)
- SST (somatostatin)
- STAT3 (signal transducer and activator of transcription 3)
- STC1 (stanniocalcin 1)
- STMN1 (stathmin 1)
- SYP (synaptophysin)
- TDG (thymine DNA glycosylase)
- TET2 (tet methylcytosine dioxygenase 2)
- TNC (tenascin C)
- TP53 (tumor protein p53)
- TP53INP1 (tumor protein p53 inducible nuclear protein 1)
- TSPAN4 (tetraspanin 4)
- TTR (transthyretin)
- TUBB3 (tubulin beta 3 class III)
- TWIST1 (twist family bHLH transcription factor 1)
- VEGFA (vascular endothelial growth factor A)
- YAP1 (Yes1 associated transcriptional regulator)
- ZEB1 (zinc finger E-box binding homeobox 1)
- ZFTA (zinc finger translocation associated)

Set: Newly Diagnosed Childhood Ependymoma
Link: https://www.disgenet.org/browser/0/1/0/C0796611
